Curated Gene Ontology annotations of one organism
Evidence codes: ISS sequence or structural similarity

cytosol (cellular component, GO:0005829)
- gh1 (Growth hormone 1): located in, ISS PMID:3545720

extracellular region (cellular component, GO:0005576)
- gh1: located in, ISS PMID:3545720

growth hormone receptor binding (molecular function, GO:0005131)
- gh1: enables, ISS PMID:3545720

calcium ion homeostasis (biological process, GO:0055074)
- gh2 (Growth hormone 2): involved in, ISS

hyperosmotic salinity response (biological process, GO:0042538)
- gh2: involved in, ISS
- gh1: involved in, ISS PMID:3545720

magnesium ion homeostasis (biological process, GO:0010960)
- gh2: involved in, ISS

positive regulation of gene expression (biological process, GO:0010628)
- gh1: involved in, ISS PMID:3545720

positive regulation of peptide hormone secretion (biological process, GO:0090277)
- gh1: involved in, ISS PMID:3545720

positive regulation of phagocytosis (biological process, GO:0050766)
- gh2: involved in, ISS

positive regulation of superoxide anion generation (biological process, GO:0032930)
- gh2: involved in, ISS
- gh1: involved in, ISS PMID:3545720

positive regulation of superoxide dismutase activity (biological process, GO:1901671)
- gh1: involved in, ISS PMID:3545720

protein secretion (biological process, GO:0009306)
- gh1: involved in, ISS PMID:3545720

regulation of immunoglobulin production (biological process, GO:0002637)
- gh2: involved in, ISS

response to dopamine (biological process, GO:1903350)
- gh1: involved in, ISS PMID:3545720

response to growth hormone (biological process, GO:0060416)
- gh1: involved in, ISS PMID:3545720

response to starvation (biological process, GO:0042594)
- gh1: involved in, ISS PMID:3545720

response to temperature stimulus (biological process, GO:0009266)
- gh1: involved in, ISS PMID:3545720

sodium ion homeostasis (biological process, GO:0055078)
- gh2: involved in, ISS

Organism: Salmo caspius
